# Ganglioside GT1c (d18:1/26:1(17Z))

Organism: Homo sapiens
Source: Harmonizome dataset HMDB Metabolites of Enzymes
Set type: metabolite
Association: protein-metabolite associations by manual literature curation
Measurement: association by literature curation

Genes (39):
B3GALT5, B3GNT5, CD1A, CD1B, CD1C, CD1D, CD1E, CPTP, GBA2, GBGT1, GLTP, GLTPD2, GM2A, GPAA1, LBP, NPC2, PIGA, PIGB, PIGC, PIGF, PIGG, PIGH, PIGK, PIGL, PIGM,
PIGN, PIGO, PIGP, PIGQ, PIGS, PIGT, PIGU, PIGV, PIGW, PIGX, PIGY, PIGZ, PLEKHA8, PLEKHA8P1

Link: http://www.hmdb.ca/metabolites/HMDB12021
